Organism: Sus scrofa
Source: Gene Ontology annotations
Aspect: molecular function
Evidence codes: IBA biological aspect of ancestor; IEA electronic annotation

Genes annotated directly: enables, IBA (10):
- LOC100625711
- SYT10 (synaptotagmin 10)
- SYT12 (synaptotagmin 12)
- SYT13 (synaptotagmin 13)
- SYT2 (synaptotagmin 2)
- SYT3 (synaptotagmin 3)
- SYT4 (synaptotagmin 4)
- SYT5 (synaptotagmin 5)
- SYT8 (synaptotagmin 8)
- SYT9 (synaptotagmin 9)

Genes annotated directly: enables, IEA (4):
- MICU1
- EFHD2 (EF-hand domain family member D2)
- MICU3
- MICU2

Genes annotated directly: enables, IBA; IEA (4):
EFCAB9 EFHB EFHD1 SYT1

GO term: calcium ion sensor activity
Binding to and responding, e.g. by conformational change, to changes in the cellular level of calcium ions (Ca2+).
Identifier: GO:0061891
Parent terms: is a metal ion sensor activity
